ZNF677 (zinc finger protein 677)
Homo sapiens, ChEA3 tissue library, endocrine glands

Content: genes co-expressed with the factor in samples of this tissue

Co-expressed genes (300):
RAD51C, MTCYBP18, ANKRD62, ASB18, KCNG4, GTF2H5, NLRP12, MTRNR2L4, TBCCD1, DFFB, POLN, CLEC7A, RIDA, NDN, ETFBKMT, SPRYD4, NOS1, NSRP1, ERN2, ANKS4B, ELOCP33, TFR2, DHRSX, ICA1L, MSANTD1,
MTATP6P1, MTRNR2L6, CATSPERG, HMGB1P39, RP1-296G17.3, RP11-352E6.2, KCTD19, RP11-531F16.3, BORCS7, ROCK1P1, FAAP24, TMEM154, TXN2, TMPRSS11BNL, BCL2L15, ENY2, ACP7, RP11-809N15.3, MTCO2P12, HNRNPA1P40, PCDH11Y, RPLP0P2, CACNA1F, ATP5MC1, MTND4P12,
RP11-208P4.1, GRK4, EXD1, MOV10L1, CMC2, B3GNT4, NICOL1, ACP1, NSUN4, AL354828.1, ZMAT5, GOLGA6L22, TSGA13, MTCP1, RP11-382D8.5, C6orf163, MRPS17P1, TRAPPC6A, ZNF90, RBP1, ZCWPW2, AC073551.1, OSTC, C1orf56, RP11-722G7.1,
OLA1P2, MTCO1P53, AC004158.1, RBM22P2, ZNF713, RP11-288E14.2, SPDYE3, RPL5P22, SLC51A, MTND2P28, TMEM52B, PABPC1P11, ZNF829, CCL14, TMA7, MTRNR2L3, RP1L1, CRTAM, GSDMA, FUT2, MT-ND4L, RP3-476K8.4, JAKMIP2, LEPROTL1, RPL23AP82,
CCDC27, SPACA7, AKIP1, MAGEL2, SNRPF, UQCRFS1, FAM221B, ASH2L, TRIM34, MRPS24, ZNF215, MRPL14, SLC7A9, PMCHL1, AC010287.1, POU5F1, IAPP, ZNF321P, SLC4A8, PSMA5, SLC35E3, MTRNR2L11, EPHA10, TNIP3, AC010412.1,
AC022405.1, RTL8B, TEDDM1, DNM1P46, ZNF573, ALDH16A1, IZUMO1, HENMT1, DNAJA1P3, NKIRAS2, DNAAF1, OR51E2, CCDC62, CD28, TLCD3B, RPS18P12, LRRC74B, MANSC1, STKLD1, SIGLEC11, ABC7-42404400C24.1, CTB-63M22.1, ZNF774, RAB11A, RP11-193H5.8,
HRH4, TIMM10, LSM10, CD33, MOBP, FFAR4, STRC, CA14, FAM9B, GSTA2, MICOS13, METTL23, WDR13, TCEA3, ARL10, PCDHB13, DPF1, CNKSR3, NDUFB7, CCDC24, USP51, ASB10, TTLL2, DECR2, APOBEC3A,
ST3GAL2, ODCP, PTGER1, FDXR, RP11-551L14.4, RPS11P6, RFTN2, MTPAP, CEP126, MRPS28, DCX, RPL35P4, COL9A1, REXO1L6P, PIF1, CELA2A, GSTA1, HSD17B13, RPL6P8, PRDX3, RAB4B, CELA2B, SPDYE11, STMP1, UQCR11,
TNFRSF17, ZNF426, PDCD5, GTF2A2, RP11-804M7.1, MTATP6P2, NDUFB4, E2F3P2, PLA2G2C, BORCS7-ASMT, AC073065.3, DACH2, ZBED8L, RP3-370M22.8, SLC22A9, IFT25, UQCRFS1P1, NLRP11, ANXA13, MTND1P23, BOLL, RPL5P14, RP11-571F15.3, MTND5P11, PSMA1,
CYP2AB1P, PPIAP29, UQCRHL, MRPL51, RP11-570L14.1, FZD3, HAUS8, DLEC1, TTC23L, NDUFA9, ZNF90P1, U2AF1L4, DLGAP1, TOMM5, RP11-346I3.2, ARHGAP28, RTL8C, MGARP, MYT1L, RP11-597D13.7, ELAVL2, ERI3, CHEK2, ETFB, APOC1,
FBXO27, RP1-217P22.2, RNASEH2C, HYPK, FAM86B3P, EXO5, SLC25A41, RPSAP36, SELENOH, BMP3, TMEM156, METTL21A, AC129778.2, TIPE3, GSTA4, CTRL, FOXH1, MRPL39, ABT1, DDX25, MYL10, HYAL4, RNF223, SRP14, CTD-2026D20.3,
CCR4, KIF6, DYNC2LI1, UPK1B, GABRG3, CA5A, FRRS1L, TBCA, RP11-492D6.3, COMMD3, BPI, RP11-80H18.3, RP11-209A2.1, DNASE1L3, ATP5PB, NDUFB3, DHFR2, AGGF1P8, MIF, RP11-167N24.3, GNRHR2, ZIM3, GS1-21A4.2, MYL12BP1, EIF4BP8
